Organism: Mus musculus
Source: Gene Ontology annotations
Aspect: molecular function
Evidence codes: IBA biological aspect of ancestor; IDA direct assay; IEA electronic annotation; IPI physical interaction; ISO sequence orthology

Genes annotated directly (7):
- Src (src proto-oncogene, non-receptor tyrosine kinase): enables, IPI with Gja1 PMID:14699011
- Gja1 (gap junction protein, alpha 1): enables, ISO
- Cxadr (coxsackie virus and adenovirus receptor): enables, IPI with Gjc1 PMID:18636119
- Tjp1 (tight junction protein 1): enables, IPI with UniProtKB:P08050 PMID:14699011; IPI with Gja1 PMID:14699011; IPI with UniProtKB:P08050 PMID:15492000
- Cnst: enables, IDA PMID:19864490; IEA; IBA
- Gja5 (gap junction protein, alpha 5): enables, ISO; IEA
- Cav3 (caveolin 3): enables, IPI with Gja1 PMID:19544087; IEA; ISO

GO term: connexin binding
Binding to a connexin, any of a group of related proteins that assemble to form gap junctions.
Identifier: GO:0071253
Parent terms: is a protein binding
